Organism: Sus scrofa
Source: Gene Ontology annotations
Aspect: biological process
Evidence codes: IBA biological aspect of ancestor; IDA direct assay; IEA electronic annotation

Genes annotated directly (3):
- ADM5 (adrenomedullin 5 (putative)): involved in, IDA PMID:18434369; IBA
- ADM (adrenomedullin): involved in, IBA; IEA
- ADM2 (adrenomedullin 2): involved in, IBA

Genes annotated directly: involved in, IEA (8):
HRC EDN1 EDN2 GCH1 NPPA SCN3B KCNQ1 SLC1A1

Further genes annotated to more specific terms (1):
- ADRB1 (adrenoceptor beta 1)

GO term: positive regulation of heart rate
Any process that activates or increases the frequency or rate of heart contraction.
Identifier: GO:0010460
Parent terms: is a regulation of heart rate; is a positive regulation of heart contraction
Child terms with annotated genes: positive regulation of heart rate by epinephrine-norepinephrine (1)
